# type II interferon-mediated signaling pathway

Organism: Rattus norvegicus
Source: Gene Ontology annotations
Aspect: biological process
Evidence codes: IBA biological aspect of ancestor; IDA direct assay; IEA electronic annotation; IMP mutant phenotype; ISO sequence orthology; ISS sequence or structural similarity

The series of molecular signals initiated by interferon-gamma binding to its receptor on the surface of a target cell, and ending with the regulation of a downstream cellular process, e.g. transcription. Interferon gamma is the only member of the type II interferon found so far.

Genes annotated directly (7):
- Ifngr2 (interferon gamma receptor 2): involved in, IEA
- Ciita (class II, major histocompatibility complex, transactivator): involved in, ISO
- Tp53 (tumor protein p53): involved in, ISO
- Tyk2 (tyrosine kinase 2): involved in, ISO
- Jak2 (Janus kinase 2): involved in, IMP PMID:11536325
- Ifng (interferon gamma): involved in, IDA PMID:20624457; IBA; IEA; ISO
- Irf1 (interferon regulatory factor 1): involved in, ISS; ISO

Genes annotated directly: involved in, IEA; ISO (4):
Stat4, Ifngr1, Jak1, Stat1

Identifier: GO:0060333
Synonyms: gamma-interferon-mediated signaling pathway; immune interferon signaling pathway; interferon-gamma-mediated signaling pathway; interferon-gamma-mediated signalling pathway; type II IFN-mediated signaling pathway
Parent terms: is a interferon-mediated signaling pathway; part of cellular response to type II interferon
